Set: baat
Species: Homo sapiens
Database: Harmonizome dataset GeneRIF Biological Term Annotations
Description: bile acid CoA:amino acid N-acyltransferase. The protein encoded by this gene is a liver enzyme that catalyzes the transfer of C24 bile acids from the acyl-CoA thioester to either glycine or taurine, the second step in the formation of bile acid-amino acid conjugates. The bile acid conjugates then act as a detergent in the gastrointestinal tract, which enhances lipid and fat-soluble vitamin absorption. Defects in this gene are a cause of familial hypercholanemia (FHCA). Two transcript variants encoding the same protein have been found for this gene. [provided by RefSeq, Jul 2008] (NCBI Entrez Gene Database, 570)
Set type: biological term
Association: gene-biological term associations from literature-supported statements describing functions of genes
Measurement: association by literature curation

Genes (2):
- BAAT (bile acid-CoA:amino acid N-acyltransferase)
- TJP2 (tight junction protein 2)
